GO term: glutathione peroxidase activity
Species: Caenorhabditis elegans
Database: Gene Ontology annotations
Description: Catalysis of the reaction: 2 glutathione + H2O2 = oxidized glutathione + 2 H2O.
Identifier: GO:0004602
Parent terms: is a peroxidase activity
Aspect: molecular function
Evidence codes: IBA biological aspect of ancestor; IEA electronic annotation; ISS sequence or structural similarity

Genes annotated directly (2):
- gst-36 (putative glutathione S-transferase gst-36): enables, IEA; ISS PMID:8183318
- T07E3.3 (DSBA-like thioredoxin domain-containing protein): enables, IBA

Genes annotated directly: enables, IEA (5):
gpx-1, gpx-2, gpx-7, gst-20, gst-6

Genes annotated directly: enables, IEA; IBA (4):
- gpx-3 (Glutathione peroxidase 3)
- gpx-5 (Glutathione peroxidase)
- gstk-1 (Glutathione S-transferase kappa 1)
- gstk-2 (Glutathione s-transferase kappa 2)
